GOBP_REGULATION_OF_RESPONSE_TO_TYPE_II_INTERFERON
Homo sapiens, MSigDB 2026.2.Hs, GO biological process

regulation of response to type II interferon

Exact source: GO:0060330

Members (13):
- ARG1 (arginase 1)
- TXK (TXK tyrosine kinase)
- NLRC5 (NLR family CARD domain containing 5)
- PPARG (peroxisome proliferator activated receptor gamma)
- PARP14 (poly(ADP-ribose) polymerase family member 14)
- NR1H3 (nuclear receptor subfamily 1 group H member 3)
- NR1H2 (nuclear receptor subfamily 1 group H member 2)
- PTPN2 (protein tyrosine phosphatase non-receptor type 2)
- IRGM (immunity related GTPase M)
- OTOP1 (otopetrin 1)
- PARP9 (poly(ADP-ribose) polymerase family member 9)
- CDC37 (cell division cycle 37, HSP90 cochaperone)
- DNAJA3 (DnaJ heat shock protein family (Hsp40) member A3)
